# telomeric repeat-containing RNA binding

Organism: Sus scrofa
Source: Gene Ontology annotations
Aspect: molecular function
Evidence codes: IEA electronic annotation

Binding to long non-coding RNA molecules transcribed from subtelomeric regions in most eukaryotes. Telomeric repeat-containing RNA (TERRA) molecules consist of subtelomeric-derived sequences and G-rich telomeric repeats.

Genes annotated directly (2):
- HNRNPA1 (heterogeneous nuclear ribonucleoprotein A1): enables, IEA
- KDM1A (lysine demethylase 1A): enables, IEA

Identifier: GO:0061752
Synonyms: TERRA binding
Parent terms: is a RNA binding
